Compound: Anagrelide impurity 5
Species: Homo sapiens
Database: DSigDB
Evidence: Therapeutic Target Database

Inhibitor (6):
HTR3A, HTR1D, HTR2C, HTR5A, HTR7, HTR6
